Set: PMC11232677__F8
Species: Homo sapiens
Database: Harmonizome dataset PFOCR Pathway Figure Associations 2024
Description: KEGG pathway analysis of differentially expressed genes on signaling pathways regulating pluripotency of stem cells in AML patient group with low beta-catenin levels vs controls (Pathway Figure Optical Character Recognition, )
Study: PMC11232677
Link: https://pfocr.wikipathways.org/figures/PMC11232677__F8.html
Set type: pathway
Association: protein-pathway associations extracted from figures in published literature
Measurement: association by literature curation

Genes (22):
LIF, SMAD4, TCF3, CTNNB1, SOX2, PIK3R3, APC, BMPR2, STAT3, SMAD5, REST, SKIL, RIF1, DUSP9, BMP4, NANOG, FZD3, NODAL, LIFR, IGF1, TBX3, JAK1
